Phenotype: Trident hand
Species: Homo sapiens
Database: Human Phenotype Ontology gene annotations
Description: A hand in which the fingers are of nearly equal length and deflected at the first interphalangeal joint, so as to give a forklike shape consisting of separation of the first and second as well as the third and fourth digits.
Identifier: HP:0004060
Synonyms: trident abnormality; trident deformity
Parent terms: is a Abnormal finger morphology

Genes with this phenotype in their diseases (3):
- EXTL3 (exostosin like glycosyltransferase 3): immunoskeletal dysplasia with neurodevelopmental abnormalities (OMIM:617425, 1/1)
- FGFR3 (fibroblast growth factor receptor 3): Achondroplasia (ORPHA:15, frequent); achondroplasia (OMIM:100800, 1/1)
- RMP64 (ribonuclease MRP subunit p64): anauxetic dysplasia 3 (OMIM:618853, 3/3)

Genes in whose patients this phenotype was looked for and not seen (1):
- FGFR3 : hypochondroplasia (OMIM:146000, 0/2)
